Organism: Homo sapiens
Source: miEAA, GO Annotations indirect mature

microRNAs (76):
hsa-let-7a-5p, hsa-let-7b-5p, hsa-let-7c-5p, hsa-let-7e-5p, hsa-miR-1-3p, hsa-miR-101-3p, hsa-miR-106a-5p, hsa-miR-106b-5p, hsa-miR-1234-3p, hsa-miR-124-3p, hsa-miR-125a-3p, hsa-miR-125a-5p, hsa-miR-128-3p, hsa-miR-129-5p, hsa-miR-150-5p, hsa-miR-155-5p, hsa-miR-16-5p, hsa-miR-17-5p, hsa-miR-186-3p, hsa-miR-18a-3p, hsa-miR-1913, hsa-miR-192-5p, hsa-miR-19a-3p, hsa-miR-19b-3p, hsa-miR-2054,
hsa-miR-20a-5p, hsa-miR-20b-5p, hsa-miR-21-5p, hsa-miR-215-5p, hsa-miR-222-3p, hsa-miR-26b-5p, hsa-miR-27a-3p, hsa-miR-296-3p, hsa-miR-302a-3p, hsa-miR-302b-3p, hsa-miR-302c-3p, hsa-miR-302d-3p, hsa-miR-302e, hsa-miR-30d-5p, hsa-miR-324-3p, hsa-miR-335-5p, hsa-miR-34a-5p, hsa-miR-3613-5p, hsa-miR-372-3p, hsa-miR-373-3p, hsa-miR-3934-5p, hsa-miR-4252, hsa-miR-449b-3p, hsa-miR-4691-3p, hsa-miR-4707-3p,
hsa-miR-4731-5p, hsa-miR-4793-3p, hsa-miR-508-5p, hsa-miR-5089-5p, hsa-miR-512-3p, hsa-miR-5186, hsa-miR-519d-3p, hsa-miR-520a-3p, hsa-miR-520b-3p, hsa-miR-520c-3p, hsa-miR-520d-3p, hsa-miR-520e-3p, hsa-miR-520g-3p, hsa-miR-520h, hsa-miR-526b-3p, hsa-miR-5589-5p, hsa-miR-615-3p, hsa-miR-619-5p, hsa-miR-6506-5p, hsa-miR-6778-3p, hsa-miR-6885-3p, hsa-miR-7107-5p, hsa-miR-764, hsa-miR-7703, hsa-miR-92a-3p,
hsa-miR-93-5p

microRNA set: regulation of neuron projection arborization (GO:0150011)
